Organism: Homo sapiens
Source: Harmonizome dataset WikiPathways Pathways 2024
Set type: pathway
Association: protein-pathway associations from curated pathways
Measurement: association by literature curation

Genes (26):
- CXCR4 (C-X-C motif chemokine receptor 4)
- CXCL12 (C-X-C motif chemokine ligand 12)
- CTLA4 (cytotoxic T-lymphocyte associated protein 4)
- VEGFA (vascular endothelial growth factor A)
- CCR2 (C-C motif chemokine receptor 2)
- CCL2 (C-C motif chemokine ligand 2)
- BAG3 (BAG cochaperone 3)
- CXCR3 (C-X-C motif chemokine receptor 3)
- HLA-DRB1 (major histocompatibility complex, class II, DR beta 1)
- CSF2 (colony stimulating factor 2)
- TGFB1 (transforming growth factor beta 1)
- CSF1 (colony stimulating factor 1)
- IFITM2 (interferon induced transmembrane protein 2)
- CD80 (CD80 molecule)
- CCL5 (C-C motif chemokine ligand 5)
- LAG3 (lymphocyte activating 3)
- CSF2RA (colony stimulating factor 2 receptor subunit alpha)
- KDR (kinase insert domain receptor)
- FASLG (Fas ligand)
- CD86 (CD86 molecule)
- CSF1R (colony stimulating factor 1 receptor)
- NRP1 (neuropilin 1)
- HLA-DRA (major histocompatibility complex, class II, DR alpha)
- CCR5 (C-C motif chemokine receptor 5)
- CXCL10 (C-X-C motif chemokine ligand 10)
- FAS (Fas cell surface death receptor)

Set: Cell interactions of the pancreatic cancer microenvironment
Link: https://www.wikipathways.org/pathways/WP5284.html
